Gene set: GOBP_NEGATIVE_REGULATION_OF_CYTOKINE_PRODUCTION_INVOLVED_IN_INFLAMMATORY_RESPONSE
Species: Mus musculus
Database: MSigDB 2026.2.Mm, GO biological process
Description: negative regulation of cytokine production involved in inflammatory response
Exact source: GO:1900016

Members (38):
Abcd1 Abcd2 Adcy7 Apod Appl2 Ccl7 Ccr1 Ccr1l1 Chid1 Chrna7 Cuedc2 Ephb2 Extl3 Ezh2 F2 Hmox1 Ikbkb Il1r2 Jak2 Macir Map3k7 Mefv Nfkb1 Nfkbia Nlrc3
Pdcd4 Pla2g10 Ppara Prkca Pycard Rela Sirpa Spink7 Stat3 Tlr4 Trem2 Zc3h12a Zfp36
